Organism: Mus musculus
Source: miEAA, GO Annotations indirect mature

microRNAs (14):
- mmu-miR-1187
- mmu-miR-1198-5p
- mmu-miR-297a-5p
- mmu-miR-297b-5p
- mmu-miR-297c-5p
- mmu-miR-466a-5p
- mmu-miR-466d-5p
- mmu-miR-466e-5p
- mmu-miR-466i-5p
- mmu-miR-466k
- mmu-miR-466l-5p
- mmu-miR-466p-5p
- mmu-miR-511-3p
- mmu-miR-881-3p

microRNA set: glutamyl-tRNA(Gln) amidotransferase complex (GO:0030956)
